Curated Gene Ontology annotations of one organism
Evidence codes: ISS sequence or structural similarity

aflatoxin B synthase activity (molecular function, GO:0140399)
- ordA (O-methylsterigmatocystin oxidoreductase): enables, ISS

Organism: Aspergillus flavus AF70
